Organism: Homo sapiens
Source: GenCC gene-disease validity submissions

Genes (1):
- TTR (transthyretin): supportive (autosomal dominant, Orphanet) PMID:1979335

Disease: euthyroid dysprealbuminemic hyperthyroxinemia
Identifier: MONDO:0036045
